Organism: Gallus gallus
Source: Gene Ontology annotations
Aspect: biological process
Evidence codes: IBA biological aspect of ancestor; IEA electronic annotation

Genes annotated directly (1):
- KLHL3 (kelch like family member 3): involved in, IBA; IEA

Genes annotated directly: involved in, IEA (5):
- EDNRB (endothelin receptor type B)
- STK39 (serine/threonine kinase 39)
- SLC12A3 (solute carrier family 12 member 3)
- WNK4 (WNK lysine deficient protein kinase 4)
- KCNQ1 (potassium voltage-gated channel subfamily Q member 1)

GO term: renal sodium ion absorption
A renal system process in which sodium ions are taken up from the collecting ducts and proximal and distal loops of the nephron. In non-mammalian species, absorption may occur in related structures.
Identifier: GO:0070294
Synonyms: nephron sodium ion absorption; renal sodium ion reabsorption
Parent terms: is a renal sodium ion transport; is a renal absorption
